Generation Of Second Messenger Molecules R-HSA-202433
Homo sapiens, Enrichr library Reactome 2022

Set type: genes taking part in a curated pathway
Resource: https://reactome.org/download-data

Genes (32):
- ARHGEF7 (Rho guanine nucleotide exchange factor 7)
- CD101 (CD101 molecule)
- CD247 (CD247 molecule)
- CD3D (CD3 delta subunit of T-cell receptor complex)
- CD3E (CD3 epsilon subunit of T-cell receptor complex)
- CD4 (CD4 molecule)
- ENAH (ENAH actin regulator)
- EVL (Enah/Vasp-like)
- FYB1 (FYN binding protein 1)
- GRAP2 (GRB2 related adaptor protein 2)
- HLA-DPA1 (major histocompatibility complex, class II, DP alpha 1)
- HLA-DQA1 (major histocompatibility complex, class II, DQ alpha 1)
- HLA-DQA2 (major histocompatibility complex, class II, DQ alpha 2)
- HLA-DQB2 (major histocompatibility complex, class II, DQ beta 2)
- HLA-DRA (major histocompatibility complex, class II, DR alpha)
- HLA-DRB1 (major histocompatibility complex, class II, DR beta 1)
- HLA-DRB3 (major histocompatibility complex, class II, DR beta 3)
- HLA-DRB4 (major histocompatibility complex, class II, DR beta 4)
- HLA-DRB5 (major histocompatibility complex, class II, DR beta 5)
- ITK (IL2 inducible T cell kinase)
- LCK (LCK proto-oncogene, Src family tyrosine kinase)
- LCP2 (lymphocyte cytosolic protein 2)
- NCK1 (NCK adaptor protein 1)
- PKN1 (protein kinase N1)
- PKN2 (protein kinase N2)
- PLCG1 (phospholipase C gamma 1)
- PLCG2 (phospholipase C gamma 2)
- SPNS1 (SPNS lysolipid transporter 1, lysophospholipid)
- TARP (TCR gamma alternate reading frame protein)
- VASP (vasodilator stimulated phosphoprotein)
- WAS (WASP actin nucleation promoting factor)
- ZAP70 (zeta chain of T cell receptor associated protein kinase 70)
